GO term: chloride transport
Species: Schizosaccharomyces pombe
Database: Gene Ontology annotations
Description: The directed movement of chloride into, out of or within a cell, or between cells, by means of some agent such as a transporter or pore.
Identifier: GO:0006821
Parent terms: is a monoatomic anion transport; is a inorganic anion transport
Child terms with annotated genes: chloride transmembrane transport (5)
Aspect: biological process
Evidence codes: IEA electronic annotation

Genes annotated directly (2):
- SPOM_SPBC19C7.11 (ClC chloride channel): involved in, IEA
- SPOM_SPBC887.02 (ClC chloride channel): involved in, IEA

Further genes annotated to more specific terms (3):
sul1, sul2, vhc1
